Relations of Homo sapiens ZFYVE9 in MSigDB transcription factor motif sets, through Pathway Commons

ZFYVE9 has its expression controlled by ATF2; ATP12A; CEBPB; CEBPD; ESRRA; FOXF2; FOXO4; HLF; HNF1A; JUN; LEF1; MYOD1; MYOG; NFIL3; STAT3; TCF3; TFDP1.